Organism: Homo sapiens
Source: Orphanet rare diseases and associated genes

Associated genes (1):
- IRF4 (interferon regulatory factor 4): disease-causing germline mutation(s), PMID:36662884

Disease: Combined immunodeficiency with hypo/agammaglobulinemia and opportunistic infections
Identifier: ORPHA:726442
Parent terms: is a Combined immunodeficiency with low B cells and hypogammaglobulinemia
